alpha-ketoglutarate transmembrane transporter activity
Mus musculus, Gene Ontology annotations

Enables the transfer of alpha-ketoglutarate from one side of a membrane to the other. Alpha-ketoglutarate (or oxoglutarate) is a compound with important roles in carbohydrate and amino acid metabolism, especially in transamination reactions and as a component of the TCA cycle.

Identifier: GO:0015139
Synonyms: 2-oxoglutarate transporter activity
Parent terms: is a dicarboxylic acid transmembrane transporter activity
Child terms with annotated genes: oxoglutarate:malate antiporter activity (1)
Aspect: molecular function
Evidence codes: IBA biological aspect of ancestor; IDA direct assay; IEA electronic annotation; ISO sequence orthology; ISS sequence or structural similarity

Genes annotated directly (6):
- Slc13a3 (solute carrier family 13 (sodium-dependent dicarboxylate transporter), member 3): enables, IEA; ISO
- Slc13a2 (solute carrier family 13 (sodium-dependent dicarboxylate transporter), member 2): enables, ISS; IBA; ISO; IEA
- Slc25a11 (solute carrier family 25 (mitochondrial carrier oxoglutarate carrier), member 11): enables, ISO; IEA
- Slc22a7 (solute carrier family 22 (organic anion transporter), member 7): enables, IDA PMID:12065749; ISO
- Slc25a21 (solute carrier family 25 (mitochondrial oxodicarboxylate carrier), member 21): enables, IEA; ISO
- Slc22a6 (solute carrier family 22 (organic anion transporter), member 6): enables, ISS; IEA; ISO
